Disease: thyroid dyshormonogenesis 2A
Species: Homo sapiens
Database: GenCC gene-disease validity submissions
Identifier: MONDO:0010133

Genes (1):
- TPO (thyroid peroxidase): strong (autosomal recessive, Labcorp Genetics (formerly Invitae)) PMID:11061528 PMID:23236987; strong (autosomal recessive, PanelApp Australia) PMID:8027236 PMID:10084596
